# cellular response to sodium arsenite

Organism: Mus musculus
Source: Gene Ontology annotations
Aspect: biological process
Evidence codes: IDA direct assay; IEA electronic annotation; ISO sequence orthology; ISS sequence or structural similarity

Any process that results in a change in state or activity of a cell (in terms of movement, secretion, enzyme production, gene expression, etc.) as a result of a sodium arsenite stimulus.

Genes annotated directly (6):
- Atg7 (autophagy related 7): involved in, ISO
- Daxx (Fas death domain-associated protein): involved in, ISS; ISO
- Hnrnpa1 (heterogeneous nuclear ribonucleoprotein A1): involved in, ISS; IEA
- Hsf1 (heat shock factor 1): involved in, ISS; IEA; ISO
- Mapk13 (mitogen-activated protein kinase 13): involved in, IEA; ISO
- Zc3h12a (zinc finger CCCH type containing 12A): involved in, IDA PMID:21971051

Identifier: GO:1903936
Parent terms: is a cellular response to arsenic-containing substance; is a cellular response to salt; is a response to sodium arsenite
